Organism: Homo sapiens
Source: Harmonizome dataset WikiPathways Pathways 2024
Set type: pathway
Association: protein-pathway associations from curated pathways
Measurement: association by literature curation

Genes (17):
- GRIN2D (glutamate ionotropic receptor NMDA type subunit 2D)
- DLG4 (discs large MAGUK scaffold protein 4)
- GRIA3 (glutamate ionotropic receptor AMPA type subunit 3)
- GRIN1 (glutamate ionotropic receptor NMDA type subunit 1)
- NRXN1 (neurexin 1)
- GRIA1 (glutamate ionotropic receptor AMPA type subunit 1)
- NLGN2 (neuroligin 2)
- GRIN2A (glutamate ionotropic receptor NMDA type subunit 2A)
- NLGN3 (neuroligin 3)
- GRIN2B (glutamate ionotropic receptor NMDA type subunit 2B)
- GRIA2 (glutamate ionotropic receptor AMPA type subunit 2)
- NLGN4X (neuroligin 4 X-linked)
- GRIA4 (glutamate ionotropic receptor AMPA type subunit 4)
- GRIN3A (glutamate ionotropic receptor NMDA type subunit 3A)
- GRIN3B (glutamate ionotropic receptor NMDA type subunit 3B)
- GRIN2C (glutamate ionotropic receptor NMDA type subunit 2C)
- NLGN1 (neuroligin 1)

Gene set: NRXN1 deletion syndrome
Link: https://www.wikipathways.org/pathways/WP5398.html
